Organism: Homo sapiens
Source: Probes & Drugs

Targets (8):
- SMN1 (survival of motor neuron 1, telomeric): biochemical pActivity 4.95
- RAB9A (RAB9A, member RAS oncogene family): biochemical pActivity 5.5
- HPGD (15-hydroxyprostaglandin dehydrogenase): biochemical pActivity 4.55
- HSD17B10 (hydroxysteroid 17-beta dehydrogenase 10): biochemical pActivity 4.6
- MAPT (microtubule associated protein tau): biochemical pActivity 4.65
- NPC1 (NPC intracellular cholesterol transporter 1): biochemical pActivity 5.45
- KDM4E (lysine demethylase 4E): biochemical pActivity 4.5
- ALDH1A1 (aldehyde dehydrogenase 1 family member A1): biochemical pActivity 4.55

Compound: WAY-330322
